Organism: Aspergillus nidulans FGSC A4
Source: Gene Ontology annotations
Aspect: biological process
Evidence codes: IMP mutant phenotype

Genes annotated directly (1):
- micA: acts upstream of or within, IMP PMID:22627757

GO term: (-)-microperfuranone biosynthetic process
The chemical reactions and pathways resulting in the formation of (-)-microperfuranone.
Identifier: GO:1901512
Synonyms: (-)-microperfuranone anabolism; (-)-microperfuranone biosynthesis; (-)-microperfuranone formation; (-)-microperfuranone synthesis
Parent terms: is a lactone biosynthetic process; is a ether biosynthetic process
